GO term: negative regulation of DNA endoreduplication
Species: Mus musculus
Database: Gene Ontology annotations
Description: Any process that stops, prevents, or reduces the frequency, rate or extent of DNA endoreduplication.
Identifier: GO:0032876
Synonyms: down regulation of DNA endoreduplication; down-regulation of DNA endoreduplication; downregulation of DNA endoreduplication; negative regulation of DNA endoreplication; negative regulation of DNA re-duplication
Parent terms: is a negative regulation of cell cycle process; is a regulation of DNA endoreduplication; is a negative regulation of DNA-templated DNA replication
Regulates: negatively regulates DNA endoreduplication
Aspect: biological process
Evidence codes: IEA electronic annotation; ISO sequence orthology; ISS sequence or structural similarity

Genes annotated directly (1):
- Fbxo5 (F-box protein 5): involved in, ISS; IEA; ISO
